polyuridylation-dependent mRNA catabolic process
Xenopus tropicalis, Gene Ontology annotations

The chemical reactions and pathways resulting in the breakdown of a messenger RNA (mRNA) molecule, initiated by the enzymatic addition of a sequence of uridylyl residues (polyuridylation) at the 3' end of the target mRNA.

Identifier: GO:1990074
Parent terms: is a mRNA catabolic process; is a modification-dependent macromolecule catabolic process; is a mRNA destabilization
Aspect: biological process
Evidence codes: IBA biological aspect of ancestor; IEA electronic annotation; ISS sequence or structural similarity

Genes annotated directly (4):
- tut4 (terminal uridylyl transferase 4): involved in, IBA
- dis3l2 (DIS3 like 3'-5' exoribonuclease 2): acts upstream of or within, ISS; IEA
- tut1 (terminal uridylyl transferase 1, U6 snRNA-specific): involved in, IBA
- tut7 (terminal uridylyl transferase 7): involved in, IBA
